histone acetyltransferase activity
Rattus norvegicus, Gene Ontology annotations

Catalysis of the reaction: L-lysyl-[histone] + acetyl-CoA = N6-acetyl-L-lysyl-[histone] + CoA + H+.

Identifier: GO:0004402
Synonyms: histone acetylase activity; histone lysine acetyltransferase activity
Parent terms: is a protein-lysine-acetyltransferase activity; is a histone modifying activity
Child terms with annotated genes: histone H3 acetyltransferase activity (15); histone H4 acetyltransferase activity (21); histone H2A acetyltransferase activity (3); histone H2B acetyltransferase activity (2); histone H1 acetyltransferase activity (2)
Aspect: molecular function
Evidence codes: IBA biological aspect of ancestor; IDA direct assay; IEA electronic annotation; IMP mutant phenotype; ISO sequence orthology; ISS sequence or structural similarity; NAS non-traceable author statement

Genes annotated directly (18):
- Taf9 (TATA-box binding protein associated factor 9): contributes to, ISO
- Phf10 (PHD finger protein 10): enables, IBA
- Hat1 (histone acetyltransferase 1): enables, IEA
- Kat8 (lysine acetyltransferase 8): enables, IEA; ISS; ISO
- Tada2a (transcriptional adaptor 2A): contributes to, ISO
- Gtf3c4 (general transcription factor IIIC subunit 4): enables, IEA
- Taf10 (TATA-box binding protein associated factor 10): contributes to, ISO
- Med24 (mediator complex subunit 24): enables, IDA PMID:12189208
- Ncoa3 (nuclear receptor coactivator 3): enables, ISO
- Naa60 (N(alpha)-acetyltransferase 60, NatF catalytic subunit): enables, IBA
- Oga (O-GlcNAcase): enables, IMP PMID:15485860
- Mettl8 (methyltransferase 8, tRNA N3-cytidine): enables, ISO
- Kat5 (lysine acetyltransferase 5): enables, NAS PMID:19282473; IEA; ISS; ISO
- Kat7 (lysine acetyltransferase 7): enables, IEA; ISS; ISO
- Clock (clock circadian regulator): enables, ISS; ISO
- Kat14 (lysine acetyltransferase 14): enables, IBA; ISO
- Crebbp (CREB binding lysine acetyltransferase): enables, IDA PMID:12477714; IDA PMID:15632413; IEA; ISS; 2 more
- Ep300 (EP300 lysine acetyltransferase): enables, IDA PMID:21307242; IEA; ISO

Genes annotated directly: enables, IEA; ISO (6):
Kat2a, Kat2b, Kat6a, Kat6b, Mcm3ap, Taf1

Shown not to apply (2):
- Arrb1 (arrestin, beta 1): enables, ISO
- Brca2 (BRCA2, DNA repair associated): enables, ISO

Further genes annotated to more specific terms (13):
- Brpf3 (bromodomain and PHD finger containing, 3)
- Ing4 (inhibitor of growth family, member 4)
- Naa50 (N(alpha)-acetyltransferase 50, NatE catalytic subunit)
- Nat8f3 (N-acetyltransferase 8 (GCN5-related) family member 3)
- Brd1 (bromodomain containing 1)
- Usp22 (ubiquitin specific peptidase 22)
- Brpf1 (bromodomain and PHD finger containing, 1)
- Jade2 (jade family PHD finger 2)
- Jade1 (jade family PHD finger 1)
- Atf2 (activating transcription factor 2)
- Naa40 (N(alpha)-acetyltransferase 40, NatD catalytic subunit)
- Ing3 (inhibitor of growth family, member 3)
- Meaf6 (MYST/Esa1-associated factor 6)
